GO term: extrinsic component of plasma membrane
Species: Arabidopsis thaliana
Database: Gene Ontology annotations
Description: The component of a plasma membrane consisting of gene products and protein complexes that are loosely bound to one of its surfaces, but not integrated into the hydrophobic region.
Identifier: GO:0019897
Synonyms: extrinsic to plasma membrane; peripheral plasma membrane protein
Parent terms: is a extrinsic component of membrane; part of plasma membrane
Child terms with annotated genes: extrinsic component of cytoplasmic side of plasma membrane (11)
Aspect: cellular component
Evidence codes: IDA direct assay

Genes annotated directly (1):
- RIN4 (RPM1 interacting protein 4): located in, IDA PMID:22215637

Further genes annotated to more specific terms (11):
- XLG2 (extra-large GTP-binding protein 2)
- XLG1 (extra-large G-protein 1)
- GP ALPHA 1 (G protein alpha subunit 1)
- ATPI4K ALPHA (Phosphatidylinositol 3- and 4-kinase family protein)
- TTL
- AGG2 (G-protein gamma subunit 2)
- GG1 (Ggamma-subunit 1)
- AGG3 (guanine nucleotide-binding protein subunit gamma)
- AGB1 (GTP binding protein beta 1)
- RPM1 (NB-ARC domain-containing disease resistance protein)
- XLG3 (extra-large GTP-binding protein 3)
